Organism: Homo sapiens
Source: Human Phenotype Ontology gene annotations

Genes with this phenotype in their diseases (1):
- SMARCAD1 (SNF2 related chromatin remodeling ATPase with DExD box 1): BASAN syndrome (OMIM:129200, 8/8)

Phenotype: Palmoplantar hypohidrosis
Decreased sweating on the palms and soles.
Identifier: HP:0034012
Parent terms: is a Hypohidrosis
